Organism: Homo sapiens
Source: DSigDB
Evidence: approved drug, PubChem bioassay activity

Targets (6):
- CYP19A1 (cytochrome P450 family 19 subfamily A member 1)
- AR (androgen receptor): Potency 23.7101 uM
- NR3C1 (nuclear receptor subfamily 3 group C member 1): Potency 7.5624 uM
- ESR1 (estrogen receptor 1): ER Potency (uM) 0.0037578 uM; Potency 0.0047 uM
- TDP1 (tyrosyl-DNA phosphodiesterase 1): Potency 0.0266 uM; Potency 0.0422 uM
- FKBP1A (FKBP prolyl isomerase 1A)

Compound: Everolimus
